Organism: Mus musculus
Source: miEAA, miRTarBase mature

microRNAs (5):
mmu-miR-136-5p, mmu-miR-467b-5p, mmu-miR-425-5p, mmu-miR-324-3p, mmu-miR-301b-3p

microRNA set: Slc17a6
